GO term: positive regulation of toll-like receptor 8 signaling pathway
Species: Macaca mulatta
Database: Gene Ontology annotations
Description: Any process that activates or increases the frequency, rate, or extent of toll-like receptor 8 signaling pathway.
Identifier: GO:0034161
Synonyms: positive regulation of TLR8 signaling pathway; positive regulation of toll-like receptor 8 signalling pathway
Parent terms: is a regulation of toll-like receptor 8 signaling pathway; is a positive regulation of pattern recognition receptor signaling pathway; is a positive regulation of intracellular signal transduction
Regulates: positively regulates toll-like receptor 8 signaling pathway
Aspect: biological process
Evidence codes: IEA electronic annotation

Genes annotated directly (3):
- DDX3X (DEAD-box helicase 3 X-linked): involved in, IEA
- TASL (TLR adaptor interacting with endolysosomal SLC15A4): involved in, IEA
- SLC15A4 (solute carrier family 15 member 4): involved in, IEA
